GO term: positive regulation of mononuclear cell proliferation
Species: Homo sapiens
Database: Gene Ontology annotations
Description: Any process that activates or increases the frequency, rate or extent of mononuclear cell proliferation.
Identifier: GO:0032946
Synonyms: up regulation of mononuclear cell proliferation; up-regulation of mononuclear cell proliferation; upregulation of mononuclear cell proliferation
Parent terms: is a regulation of mononuclear cell proliferation; is a positive regulation of leukocyte proliferation
Regulates: positively regulates mononuclear cell proliferation
Child terms with annotated genes: positive regulation of lymphocyte proliferation (117)
Aspect: biological process
Evidence codes: IDA direct assay; IMP mutant phenotype

Genes annotated directly (3):
- CSF1 (colony stimulating factor 1): involved in, IDA PMID:2460758
- IL12A (interleukin 12A): involved in, IMP PMID:11023671
- IL12B (interleukin 12B): involved in, IMP PMID:11023671

Further genes annotated to more specific terms (115):
TACR1, MEF2C, CD81, FGF10, BMI1, VAV3, TAC1, MIR21, TNFSF9, IL4, SHH, CCR2, IL5, EPO, CD70, NFATC2, TNFRSF4, HLA-A, CHRNB2, CCL5, VCAM1, TYK2, ANXA1, SASH3, RASAL3,
CD320, MIF, IL13, PYCARD, FLT3LG, TFRC, JAK2, PTPRC, CD274, FADD, CLCF1, FCGR3A, IL7, CD24, XCL1, TGFBR2, IL21, LILRB2, CD4, IL1A, IL23R, CD6, GPR183, AGER, IL12RB2,
IL23A, AIF1, TNFSF13B, HAVCR2, IL18, TNFRSF13C, IGF2, CD3E, CD40LG, IL2RA, HLA-DMB, PNP, ICOSLG, IL6, ZNF335, IL12RB1, TRAF6, TNFSF4, MIR30B, CD55, NCK2, IGFBP2, CD1D, CD46, ZP3,
BCL2, IL2, CLECL1, LGALS9, LEP, CD38, NCK1, CCDC88B, PPP3CA, SLC7A1, MPL, CD276, IGF1, CCL19, TNFSF13, FCRL3, SLAMF1, CD209, CD28, HLA-DPA1, TLR9, CD74, IL1B, HMGB1, ZP4,
IRS2, NR5A2, BTK, HLA-DPB1, IL6ST, TIRAP, EPHB2, HLA-E, IL15, HHLA2, PRLR, EBI3, NCKAP1L, TCF3, TMIGD2
